Organism: Caenorhabditis elegans
Source: WormEnrichr library GO Biological Process AutoRIF
Set type: genes linked to the term through PubMed papers that mention both

Genes (21):
arx-1, arx-2, arx-5, arx-6, arx-7, ced-10, ced-7, chs-1, cki-1, cyk-3, egg-3, lig-4, mbk-2, ptl-1, sem-5, unc-33, unc-53, unc-73, unc-78, wsp-1, wve-1

Gene list: actin cytoskeleton reorganization (GO:0031532)
